Organism: Homo sapiens
Source: DSigDB
Evidence: PubChem bioassay activity

Targets (8):
- CYP3A4 (cytochrome P450 family 3 subfamily A member 4): Potency 12.5893 uM
- DRD1 (dopamine receptor D1): Potency 0.0184 uM; Potency 0.5623 uM
- HTR1A (5-hydroxytryptamine receptor 1A)
- HTR1B (5-hydroxytryptamine receptor 1B)
- HTR1D (5-hydroxytryptamine receptor 1D)
- HTR2A (5-hydroxytryptamine receptor 2A)
- HTR2B (5-hydroxytryptamine receptor 2B)
- HTR2C (5-hydroxytryptamine receptor 2C)

Compound: pergolide
